Organism: Mus musculus
Source: PTMsigDB
Category: kinase substrate sites curated by PhosphoSitePlus

Substrates and sites (8):
- Bcl2l11 (BCL2 like 11): S65
- Ets2 (Ets proto-oncogene 2, transcription factor): T72
- H2ax (H2A.X variant histone): S139
- Jun (Jun proto-oncogene, AP-1 transcription factor subunit): S63
- Lsr (lipolysis stimulated lipoprotein receptor): S288
- Map3k12 (mitogen-activated protein kinase kinase kinase 12): S533; T43
- P84244: S28
- Rxra (retinoid X receptor alpha): S265; S61; S75; T87

Kinase: JNK2/Mapk9
